Organism: Homo sapiens
Source: Human Phenotype Ontology gene annotations

Genes with this phenotype in their diseases (100):
- ADAMTSL2 (ADAMTS like 2): Geleophysic dysplasia (ORPHA:2623, occasional)
- ADARB1 (adenosine deaminase RNA specific B1): neurodevelopmental disorder with hypotonia, microcephaly, and seizures (OMIM:618862, 1/4)
- AFF4 (ALF transcription elongation factor 4): Cognitive impairment-coarse facies-heart defects-obesity-pulmonary involvement-short stature-skeletal dysplasia syndrome (ORPHA:444077, occasional); cognitive impairment - coarse facies - heart defects - obesity - pulmonary involvement - short stature - skeletal dysplasia syndrome (OMIM:616368, 2/3)
- AHDC1 (AT-hook DNA binding motif containing 1): AHDC1-related intellectual disability-obstructive sleep apnea-mild dysmorphism syndrome (ORPHA:412069, occasional); AHDC1-related intellectual disability - obstructive sleep apnea - mild dysmorphism syndrome (OMIM:615829, 3/5)
- ALPK3 (alpha kinase 3): cardiomyopathy, familial hypertrophic 27 (OMIM:618052, 2/2)
- APC (APC regulator of Wnt signaling pathway): Cenani-Lenz syndrome (ORPHA:3258, occasional)
- ARVCF (ARVCF delta catenin family member): 22q11.2 deletion syndrome (ORPHA:567, occasional)
- ASXL3 (ASXL transcriptional regulator 3): Bainbridge-Ropers syndrome (OMIM:615485, 1/12)
- ATP6V1E1 (ATPase H+ transporting V1 subunit E1): autosomal recessive cutis laxa type 2C (OMIM:617402)
- BCL11A (BCL11 transcription factor A): 2p15p16.1 microdeletion syndrome (ORPHA:261349, occasional)
- BRF1 (BRF1 general transcription factor IIIB subunit): cerebellar-facial-dental syndrome (OMIM:616202, 1/6); Cerebellar-facial-dental syndrome (ORPHA:444072, occasional)
- CACNA1C (calcium voltage-gated channel subunit alpha1 C): neurodevelopmental disorder with hypotonia, language delay, and skeletal defects with or without seizures (OMIM:620029, 1/1)
- CHD7 (chromodomain helicase DNA binding protein 7): CHARGE syndrome (ORPHA:138, occasional)
- CILK1 (ciliogenesis associated kinase 1): Cranioectodermal dysplasia 6 (OMIM:621337, 1/5)
- COL12A1 (collagen type XII alpha 1 chain): Myopathic Ehlers-Danlos syndrome (ORPHA:536516, occasional)
- COMT (catechol-O-methyltransferase): 22q11.2 deletion syndrome (ORPHA:567, occasional)
- CREBBP (CREB binding lysine acetyltransferase): Rubinstein-Taybi syndrome due to CREBBP mutations (OMIM:180849)
- CTSK (cathepsin K): Pycnodysostosis (ORPHA:763, occasional)
- DLK1 (delta like non-canonical Notch ligand 1): Kagami-Ogata syndrome due to maternal 14q32.2 microdeletion (ORPHA:254528, occasional); Kagami-Ogata syndrome due to paternal uniparental disomy of chromosome 14 (ORPHA:96334, occasional)
- DOT1L (DOT1 like histone lysine methyltransferase): Nil-Deshwar neurodevelopmental syndrome (OMIM:621265, 1/1)
- DTYMK (deoxythymidylate kinase): neurodegeneration, childhood-onset, with progressive microcephaly (OMIM:619847, 1/2)
- EFL1 (elongation factor like GTPase 1): Shwachman-Diamond syndrome 2 (OMIM:617941, 1/6)
- EP300 (EP300 lysine acetyltransferase): Rubinstein-Taybi syndrome due to CREBBP mutations (OMIM:180849)
- FBN1 (fibrillin 1): Geleophysic dysplasia (ORPHA:2623, occasional)
- FGFR2 (fibroblast growth factor receptor 2): Pfeiffer syndrome type 3 (ORPHA:93260, very frequent); Pfeiffer syndrome type 2 (ORPHA:93259, frequent)
- FLNA (filamin A): Melnick-Needles syndrome (OMIM:309350, 1/1)
- FLVCR1 (FLVCR choline and heme transporter 1): neurodevelopmental disorder with microcephaly, absent speech, and hypotonia (OMIM:621060, 3/3)
- GALC (galactosylceramidase): Infantile Krabbe disease (ORPHA:206436, very rare)
- GMNN (geminin DNA replication inhibitor): Meier-Gorlin syndrome 6 (OMIM:616835, 1/3)
- GP1BB (glycoprotein Ib platelet subunit beta): 22q11.2 deletion syndrome (ORPHA:567, occasional)
- H3-3A (H3.3 histone A): Bryant-Li-Bhoj neurodevelopmental syndrome 1 (OMIM:619720, 5/33)
- H3-3B (H3.3 histone B): Bryant-Li-Bhoj neurodevelopmental syndrome 2 (OMIM:619721, 2/13)
- HAAO (3-hydroxyanthranilate 3,4-dioxygenase): vertebral, cardiac, renal, and limb defects syndrome 1 (OMIM:617660, 1/2)
- HDAC4 (histone deacetylase 4): 2q37 microdeletion syndrome (ORPHA:1001, occasional)
- HIRA (histone cell cycle regulator): 22q11.2 deletion syndrome (ORPHA:567, occasional)
- HNRNPR (heterogeneous nuclear ribonucleoprotein R): neurodevelopmental disorder with dysmorphic facies and skeletal and brain abnormalities (OMIM:620073, 2/4)
- HOXD13 (homeobox D13): VACTERL/VATER association (ORPHA:887, frequent)
- HSPG2 (heparan sulfate proteoglycan 2): Schwartz-Jampel syndrome (ORPHA:800, occasional)
- HYLS1 (HYLS1 centriolar and ciliogenesis associated): Hydrolethalus (ORPHA:2189, frequent)
- IDH1 (isocitrate dehydrogenase (NADP(+)) 1): Metaphyseal chondromatosis with D-2-hydroxyglutaric aciduria (ORPHA:99646, occasional)
- JMJD1C (jumonji domain containing 1C): 22q11.2 deletion syndrome (ORPHA:567, occasional)
- KANSL1 (KAT8 regulatory NSL complex subunit 1): Koolen-de Vries syndrome (OMIM:610443)
- KAT6A (lysine acetyltransferase 6A): KAT6-related intellectual disability-craniofacial anomalies-cardiac defects syndrome (ORPHA:457193, occasional)
- KAT6B (lysine acetyltransferase 6B): genitopatellar syndrome (OMIM:606170, 6/19)
- KCNMA1 (potassium calcium-activated channel subfamily M alpha 1): Liang-Wang syndrome (OMIM:618729, 1/9)
- KDM2B (lysine demethylase 2B): neurodevelopmental disorder with congenital cardiac defects and variable renal and ocular abnormalities (OMIM:621474, 1/1)
- KDM6B (lysine demethylase 6B): neurodevelopmental disorder with coarse facies and mild distal skeletal abnormalities (OMIM:618505, 1/1)
- KIF7 (kinesin family member 7): Hydrolethalus (ORPHA:2189, frequent)
- KRT14 (keratin 14): Autosomal dominant generalized epidermolysis bullosa simplex, severe form (ORPHA:79396, occasional)
- KRT5 (keratin 5): Autosomal dominant generalized epidermolysis bullosa simplex, severe form (ORPHA:79396, occasional)
- LMNA (lamin A/C): Atypical Werner syndrome (ORPHA:79474, very frequent)
- LONP1 (lon peptidase 1, mitochondrial): CODAS syndrome (OMIM:600373, 1/7)
- LRP4 (LDL receptor related protein 4): Cenani-Lenz syndrome (ORPHA:3258, occasional)
- LTBP3 (latent transforming growth factor beta binding protein 3): Geleophysic dysplasia (ORPHA:2623, occasional)
- LTBP4 (latent transforming growth factor beta binding protein 4): cutis laxa with severe pulmonary, gastrointestinal and urinary anomalies (OMIM:613177, 1/4)
- MEG3 (maternally expressed 3): Kagami-Ogata syndrome due to maternal 14q32.2 microdeletion (ORPHA:254528, occasional); Kagami-Ogata syndrome due to paternal uniparental disomy of chromosome 14 (ORPHA:96334, occasional)
- MEIS2 (Meis homeobox 2): Cleft palate-congenital heart defect-intellectual disability syndrome due to 15q14 microdeletion (ORPHA:261190, occasional)
- NFIX (nuclear factor I X): Marshall-Smith syndrome (OMIM:602535, 3/4)
- NOTCH3 (notch receptor 3): autosomal recessive cerebral arteriopathy with subcortical infarcts and leukoencephalopathy 1 (OMIM:621295, 1/11)
- NRCAM (neuronal cell adhesion molecule): neurodevelopmental disorder with neuromuscular and skeletal abnormalities (OMIM:619833, 1/10)
- ORC6 (origin recognition complex subunit 6): Meier-Gorlin syndrome 3 (OMIM:613803)
- PCNT (pericentrin): Microcephalic osteodysplastic primordial dwarfism type II (ORPHA:2637, occasional)
- PKDCC (protein kinase domain containing, cytoplasmic): rhizomelic limb shortening with dysmorphic features (OMIM:618821, 1/2)
- POLR1A (RNA polymerase I subunit A): acrofacial dysostosis Cincinnati type (OMIM:616462, 1/1)
- POLR3A (RNA polymerase III subunit A): Wiedemann-Rautenstrauch syndrome (ORPHA:3455, occasional)
- POR (cytochrome p450 oxidoreductase): Antley-Bixler syndrome with genital anomalies and disordered steroidogenesis (OMIM:201750)
- PPM1D (protein phosphatase, Mg2+/Mn2+ dependent 1D): intellectual developmental disorder with gastrointestinal difficulties and high pain threshold (OMIM:617450, 1/14)
- PRMT7 (protein arginine methyltransferase 7): short stature-brachydactyly-obesity-global developmental delay syndrome (OMIM:617157, 1/1); Short stature-brachydactyly-obesity-global developmental delay syndrome (ORPHA:464288, occasional)
- PSAP (prosaposin): Infantile Krabbe disease (ORPHA:206436, very rare)
- RAF1 (Raf-1 proto-oncogene, serine/threonine kinase): Noonan syndrome 5 (OMIM:611553, 4/18)
- RALGAPA1 (Ral GTPase activating protein catalytic subunit alpha 1): neurodevelopmental disorder with hypotonia, neonatal respiratory insufficiency, and thermodysregulation (OMIM:618797, 1/4)
- REL (REL proto-oncogene, NF-kB subunit): 2p15p16.1 microdeletion syndrome (ORPHA:261349, occasional)
- RFX7 (regulatory factor X7): intellectual developmental disorder, autosomal dominant 71, with behavioral abnormalities (OMIM:620330, 1/14)
- RPL10 (ribosomal protein L10): intellectual developmental disorder, X-linked, syndromic 35 (OMIM:300998, 1/3); X-linked intellectual disability-cerebellar hypoplasia-spondylo-epiphyseal dysplasia syndrome (ORPHA:459070, occasional); X-linked microcephaly-growth retardation-prognathism-cryptorchidism syndrome (ORPHA:435938, frequent)
- RREB1 (ras responsive element binding protein 1): 22q11.2 deletion syndrome (ORPHA:567, occasional)
- RTL1 (retrotransposon Gag like 1): Kagami-Ogata syndrome due to maternal 14q32.2 microdeletion (ORPHA:254528, occasional); Kagami-Ogata syndrome due to paternal uniparental disomy of chromosome 14 (ORPHA:96334, occasional)
- SATB2 (SATB homeobox 2): SATB2-associated syndrome due to a pathogenic variant (ORPHA:576283, occasional)
- SCARF2 (scavenger receptor class F member 2): van den Ende-Gupta syndrome (OMIM:600920)
- SEC24C (SEC24 homolog C, COPII component): 22q11.2 deletion syndrome (ORPHA:567, occasional)
- SEMA3E (semaphorin 3E): CHARGE syndrome (ORPHA:138, occasional)
- SETBP1 (SET binding protein 1): Schinzel-Giedion syndrome (ORPHA:798, very rare)
- SIAH1 (siah E3 ubiquitin protein ligase 1): Buratti-Harel syndrome (OMIM:619314, 4/5)
- SMAD2 (SMAD family member 2): congenital heart defects, multiple types, 8, with or without heterotaxy (OMIM:619657, 1/2)
- SNIP1 (Smad nuclear interacting protein 1): psychomotor retardation, epilepsy, and craniofacial dysmorphism (OMIM:614501, 26/35)
- SOX4 (SRY-box transcription factor 4): Coffin-Siris syndrome 10 (OMIM:618506, 1/4)
- SOX9 (SRY-box transcription factor 9): Campomelic dysplasia (ORPHA:140, very frequent); Isolated Pierre Robin sequence (ORPHA:718, occasional)
- SYT1 (synaptotagmin 1): Infantile hypotonia-oculomotor anomalies-hyperkinetic movements-developmental delay syndrome (ORPHA:522077, occasional)
- TBX1 (T-box transcription factor 1): 22q11.2 deletion syndrome (ORPHA:567, occasional)
- TBX3 (T-box transcription factor 3): Ulnar-mammary syndrome (ORPHA:3138, occasional)
- TCTN3 (tectonic family member 3): Orofaciodigital syndrome type 4 (ORPHA:2753, very frequent)
- TM2D3 (TM2 domain containing 3): neurocardiorenal malformation syndrome (OMIM:621379, 1/1)
- TMEM63B (transmembrane protein 63B): developmental and epileptic encephalopathy 118 (OMIM:621250, 1/1)
- UBE3B (ubiquitin protein ligase E3B): oculocerebrofacial syndrome, Kaufman type (OMIM:244450)
- UFC1 (ubiquitin-fold modifier conjugating enzyme 1): neurodevelopmental disorder with spasticity and poor growth (OMIM:618076, 1/8)
- UFD1 (ubiquitin recognition factor in ER associated degradation 1): 22q11.2 deletion syndrome (ORPHA:567, occasional)
- VPS13B (vacuolar protein sorting 13 homolog B): Cohen syndrome (OMIM:216550)
- WRN (WRN RecQ like helicase): Werner syndrome (ORPHA:902, occasional)
- XPO1 (exportin 1): 2p15p16.1 microdeletion syndrome (ORPHA:261349, occasional)
- ZBTB7A (zinc finger and BTB domain containing 7A): macrocephaly, neurodevelopmental delay, lymphoid hyperplasia, and persistent fetal hemoglobin (OMIM:619769, 2/12)
- ZNF699 (zinc finger protein 699): DEGCAGS syndrome (OMIM:619488, 1/13)

Phenotype: Laryngomalacia
Laryngomalacia is a congenital abnormality of the laryngeal cartilage in which the cartilage is floppy and prolapses over the larynx during inspiration.
Identifier: HP:0001601
Synonyms: Softening of voice box tissue
Parent terms: is a Abnormal larynx morphology
